# Golgi inheritance (GO:0048313)

Organism: Mus musculus
Source: miEAA, GO Annotations indirect mature

microRNAs (3):
- mmu-miR-758-3p
- mmu-miR-324-3p
- mmu-miR-181a-5p
